MGI Mammalian Phenotype 2017
Organism: Mus musculus
Source: Enrichr
Each entry lists genes associated with a phenotype.

MP:0010983 abnormal ureteric bud invasion: Sall1, Grem1, Gdnf, Ctnnbip1, Ilk, Itga8, Lrp4, Gfra1
MP:0010985 abnormal kidney mesenchyme morphology: Ret, Bmp4, Sall1, Bcl2, Bmp7, Ptgs2
MP:0010987 abnormal nephrogenic mesenchyme morphogenesis: Foxd1, Osr1, Fgfrl1, Pbx1
MP:0010993 decreased surfactant secretion: Hspa5, Nkx2-1, Ctsh, Fstl1, Pcnt, Hsd11b1, Hoxa5
MP:0010994 aerophagia: Ano1, Dlx6, Tshz1
MP:0010995 abnormal lung alveolus development: Gak, Rarb, Hif3a
MP:0010996 increased aorta wall thickness: Cul3, Eln, Ltbp4, Tgfbr1, Fbn1, Tgfbr2
MP:0010997 decreased aorta wall thickness: Fkbp10, Hey2, Eln
MP:0010998 pulmonary alveolar proteinosis: Csf2, Npc2, Adgrf5, Csf2rb
MP:0011003 reduced AMPA-mediated synaptic currents: Nlgn3, Dlg4, Rps6ka3, Cacng2, Grin1, Mapk8ip2
MP:0011014 decreased core body temperature: Lmna, Prkn, Thra, Grk5, Cav1, Stat6, Kcnab2
MP:0011015 decreased body surface temperature: Opa3, Sod2, Prkg1
MP:0011016 increased core body temperature: Tph2, Ryr1, Sertad2, Sik3, Bcat2, Taar1, Agrp
MP:0011020 abnormal circadian temperature homeostasis: Per2, Prokr2, Bsx, Oma1, Lepr, Pparg, Hcrt, Clock
MP:0011021 abnormal circadian regulation of heart rate: Tph2, Npy2r, Clock, Bmal1
MP:0011022 abnormal circadian regulation of systemic arterial blood pressure: Acvrl1, Tph2, Clock, Bmal1
MP:0011028 impaired branching involved in bronchus morphogenesis: Mycn, Shh, Itga3, Fgf10, Nkx2-1, Hoxa5
MP:0011032 impaired branching involved in terminal bronchiole morphogenesis: Vangl2, Celsr1, Lox
MP:0011045 decreased lung elastance: Wwtr1, Selenon, Mfap4, Lamc2
MP:0011050 abnormal respiratory motile cilium morphology: Crb3, Dnah5, Odad2, Hydin, Ulk4, Cby1, Mns1
MP:0011060 abnormal kinocilium morphology: Gpsm2, Wdpcp, Tmprss3
MP:0011061 abnormal inner hair cell kinocilium morphology: Mkks, Pcdh15, Igf1r
MP:0011062 abnormal outer hair cell kinocilium morphology: Celsr1, Myo6, Pcdh15, Ptk7, Ush1g
MP:0011069 abnormal brain ependyma motile cilium physiology: Arl6, Dnaaf2, Ulk4, Efhc1, Pdcd6ip, Drc4
MP:0011075 abnormal macrophage activation involved in immune response: Il4ra, Dusp2, Ddit3
MP:0011076 increased macrophage nitric oxide production: Ccr1, Mir146, Stat1
MP:0011077 decreased macrophage nitric oxide production: Prkce, Ccr6, HLA-G, Ticam1
MP:0011079 decreased macrophage cytokine production: Cln3, Mcam, Tnf, Ccr6, Ticam1, Map3k8, Tlr4, Tlr3
MP:0011080 increased macrophage apoptosis: Muc5b, Fos, Pctp, Slc29a3
MP:0011081 decreased macrophage apoptosis: Casp4, Fas, Prkce, Ddit3, Camk2g, Ticam1, Tlr4
MP:0011103 embryonic lethality at implantation, incomplete penetrance: Rock1, Ube2q1, Ptpn11, Tsix, Rpl38
MP:0011111 lethality during fetal growth through weaning, complete penetrance: Egln1, Kdm1a, Prkci, Rdh10, Ybx1, Il6st, Grhl3, Gnai2
MP:0011121 decreased primordial ovarian follicle number: Lin28a, Sycp2l, Rspo1, C11ORF80, Esr1
MP:0011125 decreased primary ovarian follicle number: Sycp2l, Fshr, Hmmr, CCDC169-SOHLH2, C11ORF80, Ranbp9
MP:0011128 increased secondary ovarian follicle number: Eef2k, Gnrhr, Pabpc1l
MP:0011129 decreased secondary ovarian follicle number: Mcm8, Sycp2l, Csf1, Sry, Hmmr, Asah1
MP:0011148 decreased mesenchymal cell proliferation involved in lung development: Ccn2, Wnt2, Foxm1
MP:0011160 dermal-epidermal separation: Dsp, Itgb4, Col7a1, Lamc2, Plec, TP63
MP:0011165 abnormal tooth root development: Wnt10a, Csf1, Rps6ka3, Alpl, Fam20c
MP:0011169 abnormal white fat cell differentation: Arhgef11, Prdx3, Insig1
